DMRTA2 (DMRT like family A2)
Homo sapiens, ChEA3 tissue library, skin

Content: genes co-expressed with the factor in samples of this tissue

Co-expressed genes (300):
RPL23AP95, KRT3, SAA3P, KRT12, RPSAP1, MTND6P22, RPSAP75, RP11-732A19.1, CEACAM7, MSMB, KRT223P, RPL36AP26, RPS15AP1, RP11-22C11.1, KRT76, RPL23AP59, RP11-692M12.5, LYPD2, PSCA, OR7E14P, AC104076.2, DND1, ARG2, RP11-730A19.7, VSIG2,
TMPRSS4, NPBWR1, KCNQ1, RP11-10G12.1, DLX4, RP11-8J23.1, UPK1B, P2RY2, PCDHAC2, CEACAM6, MTND6P3, FAM110A, NTF4, CAPN12, RASSF6, MTND6P4, HMGN1P37, RP4-570O12.2, RPL23AP17, LAMC2, RP11-51L5.2, MAL, AP000281.1, CPD, PAX9,
FABP4, ASCL2, GCC1, AREG, FUT3, RP11-324J13.1, RPS15AP40, RP11-96L14.7, CEACAM5, DSG2, TUBBP5, RPL36AP39, HNRNPA3P4, GCLC, CTB-25J19.1, RPL12P10, RP11-364L4.1, UPP1, PTP4A1, SEL1L3, TMEM92, EDARADD, PIPSL, DKK4, NKX2-8,
CLC, RP11-250H24.2, TOP1, RPL10AP6, AC010468.1, BAIAP3, RPL12P2, SPDEF, RP3-507I15.1, KLHL32, KRT19, MTATP6P2, RPL12P19, B3GNT5, MICAL2, PMEPA1, GALNT3, EIF2S2, RPL36A-HNRNPH2, VEGFA, EIF2S2P2, ANKRD19P, MUC20, CATSPERH, FTH1P8,
RNF145, NKX2-1, CMTM7, DDTL, PROSER2, DOK7, RPL13AP3, ERRFI1, FAR1, MT-ND6, ITGA6, ENTPD3, PLS1, RP11-407N8.4, BOLA2, AKR1C2, ITGA3, ARB2BP, RPL21P5, CAMSAP2, CDH26, RP11-622O11.5, EGFR, BMAL2, FOXA1,
LPAR3, MARK1, LAMB3, AC013268.3, CDCP1, PABPC3, AP1S3, SLITRK6, CTC-479C5.12, LIPF, RP11-666O2.4, CTD-2192J16.22, EIF2S2P5, AC007192.4, CMTM4, RPS3AP43, ATP5MC1P6, BEGAIN, AC004938.5, PHEX, AC104978.1, CTD-2649C14.1, FABP9, LRRC8C, TSPAN1,
BAIAP2L1, ST6GALNAC1, JAG1, SLC38A1, HSPA5, MET, ERICH5, RP11-691N7.6, NLRP3P1, NDRG1, DMRT2, XPOT, TMEM139, FOXA2, IFITM10, CLDN7, SEMA3C, CELSR1, CCDC107, RNF128, KLF7, ODC1, CORO2A, UNGP3, SMIM2,
TAS2R6P, PLAAT4, RPL5P22, PAX6, NAGS, MYO5C, MAPK6, ITGB6, VAV2, MCL1, DGCR6, RP11-543P15.1, PKP2, TCEA1, SCD, OR2A25, AC005077.14, GALT, FLNB, SEMA4B, PLXNA2, ARPC5L, NDUFA1, KRTAP4-2, MAP3K9,
SCNN1A, CAPRIN2, ADAM9, AP2B1, PRSS37, RPL12P12, FSCN3, NDUFS5, IER3, CERS6, ITGB4, TSLP, FAM120A, EHF, XPR1, TP63, TMEM61, ZNF185, RBBP8, RPL14, TCP10L, ASNS, E2F7, CLDN12, OTX1,
NCKAP1, YAP1, TNFRSF10B, MARCHF5, AC079922.2, SPIRE1, EYA2, MT1X, TNFRSF10A, DMRT3, EPCAM, AL022345.7, SSX5, GFPT1, DEXI, ING2, MST1R, GPR39, JPH1, TPD52, LINC03040, EIF3J, TNFRSF21, LCN2, SLC12A8,
THEMIS3P, ITGA2, B4GALT1, PPP4R4, MRPL20, EIF2S2P4, MXD3, BPIFA2, C22orf23, OCIAD2, HBEGF, GNAL, SPX, RP11-460N20.7, SPINT2, CDS1, DDIT4, COX5A, P2RY11, RAPGEF3, ETS1, CSNK2A1, AC079776.4, RRAGC, HSP90B1,
RP11-1099M24.7, ACTR2, TTC9, TXNDC17, CTAGE3P, LRRC8A, FTH1P3, OR2C3, SCOC, C6orf136, RAD51AP2, CRYBB3, B3GNT4, AC010677.5, CEBPG, COL7A1, CRYBG1, COL4A6, PORCN, CXCL17, SPOCK3, TPT1, MISP, SPATA19, GS1-393G12.13
